Organism: Saccharomyces cerevisiae S288C
Source: Alliance of Genome Resources disease annotations
Evidence codes: IEA electronic annotation

Associated genes (1):
- MSH2 (mismatch repair ATPase MSH2): implicated via orthology, IEA based on MSH2 (Hsa)

Disease: Lynch syndrome 1
A Lynch syndrome that has material basis in heterozygous mutations in the MSH2 gene on chromosome 2p21-p16.
Identifier: DOID:0070271
Synonyms: COCA 1; COCA1; Colon cancer, familial nonpolyposis, type 1; FCC1; hereditary non-polyposis colon cancer type 1; hereditary nonpolyposis colorectal cancer, type 1
Parent terms: is a Lynch syndrome
